Organism: Rattus norvegicus
Source: Rat Genome Database disease ontology annotations
Evidence codes: ISO sequence orthology

Genes annotated directly (1):
- Fpr1 (formyl peptide receptor 1): ISO from ClinVar PMID:17927965

Further genes annotated to more specific terms (87):
- Galnt13 (polypeptide N-acetylgalactosaminyltransferase 13)
- Atp13a2 (ATPase cation transporting 13A2)
- Dok7 (docking protein 7)
- Col5a1 (collagen type V alpha 1 chain)
- Dync2i1 (dynein 2 intermediate chain 1)
- Eef2 (eukaryotic translation elongation factor 2)
- Plod3 (procollagen-lysine, 2-oxoglutarate 5-dioxygenase 3)
- Cdkn2a (cyclin-dependent kinase inhibitor 2A)
- Man1b1 (mannosidase, alpha, class 1B, member 1)
- Erf (Ets2 repressor factor)
- Zap70 (zeta chain of T cell receptor associated protein kinase 70)
- Kcnk4 (potassium two pore domain channel subfamily K member 4)
- Rest (RE1-silencing transcription factor)
- Scn11a (sodium voltage-gated channel alpha subunit 11)
- Mylk (myosin light chain kinase)
- Col2a1 (collagen type II alpha 1 chain)
- Tbc1d2b (TBC1 domain family, member 2B)
- Deaf1 (DEAF1 transcription factor)
- Wac (WW domain containing adaptor with coiled-coil)
- Brca2 (BRCA2, DNA repair associated)
- Des (desmin)
- Slc2a10 (solute carrier family 2 member 10)
- Abcc9 (ATP binding cassette subfamily C member 9)
- Auts2 (activator of transcription and developmental regulator AUTS2)
- Fgf7 (fibroblast growth factor 7)
- Nf1 (neurofibromin 1)
- Ywhaz (tyrosine 3-monooxygenase/tryptophan 5-monooxygenase activation protein, zeta)
- Shoc2 (SHOC2 leucine-rich repeat scaffold protein)
- Prkg1 (protein kinase cGMP-dependent 1)
- Gli3 (GLI family zinc finger 3)
- Col9a3 (collagen type IX alpha 3 chain)
- Runx1 (RUNX family transcription factor 1)
- Cbl (Cbl proto-oncogene)
- Tnfrsf8 (TNF receptor superfamily member 8)
- Il6 (interleukin 6)
- Ror2 (receptor tyrosine kinase-like orphan receptor 2)
- Chmp2b (charged multivesicular body protein 2B)
- Coasy (Coenzyme A synthase)
- Atm (ATM serine/threonine kinase)
- Syn1 (synapsin I)
- Col11a1 (collagen type XI alpha 1 chain)
- Tmem126b (transmembrane protein 126B)
- Ltbp4 (latent transforming growth factor beta binding protein 4)
- Ptpn11 (protein tyrosine phosphatase, non-receptor type 11)
- Tgfbr2 (transforming growth factor, beta receptor 2)
- Kcnh1 (potassium voltage-gated channel subfamily H member 1)
- Apc (APC regulator of WNT signaling pathway)
- Fmod (fibromodulin)
- Ppp1cb (protein phosphatase 1 catalytic subunit beta)
- Pole (DNA polymerase epsilon, catalytic subunit)
- Smad3 (SMAD family member 3)
- Tbk1 (TANK-binding kinase 1)
- Mc4r (melanocortin 4 receptor)
- Tinf2 (TERF1 interacting nuclear factor 2)
- Mars1 (methionyl-tRNA synthetase 1)
- Vegfa (vascular endothelial growth factor A)
- Puf60 (poly-U binding splicing factor 60)
- Zfp469 (zinc finger protein 469)
- Ash1l (ASH1 like histone lysine methyltransferase)
- Myh11 (myosin heavy chain 11)
- Med13 (mediator complex subunit 13)
- Col1a1 (collagen type I alpha 1 chain)
- Nadk2 (NAD kinase 2, mitochondrial)
- Ext2 (exostosin glycosyltransferase 2)
- Dmd (dystrophin)
- Pdgfb (platelet derived growth factor subunit B)
- Abca5 (ATP binding cassette subfamily A member 5)
- Atp6v1b2 (ATPase H+ transporting V1 subunit B2)
- Mmachc (metabolism of cobalamin associated C)
- Antxr2 (ANTXR cell adhesion molecule 2)
- Sos1 (SOS Ras/Rac guanine nucleotide exchange factor 1)
- Kcnn3 (potassium calcium-activated channel subfamily N member 3)
- Col9a1 (collagen type IX alpha 1 chain)
- Gfap (glial fibrillary acidic protein)
- Tcf4 (transcription factor 4)
- Mpv17 (mitochondrial inner membrane protein MPV17)
- Zfp862 (zinc finger protein 862)
- Kmt2a (lysine methyltransferase 2A)
- Nsd1 (nuclear receptor binding SET domain protein 1)
- Mks1 (MKS transition zone complex subunit 1)
- Pms2 (PMS1 homolog 2, mismatch repair system component)
- Kdm5c (lysine demethylase 5C)
- Ppfia3 (PPFI scaffold protein A3)
- Mrpl3 (mitochondrial ribosomal protein L3)
- Nono (non-POU domain containing, octamer-binding)
- Flna (filamin A)
- Cdh1 (cadherin 1)

Disease: gingival disease
A periodontal disease that is located in the gums.
Identifier: DOID:1483
Synonyms: gingival diseases; gingival disorder; gingivoses; gingivosis; gum disease
Parent terms: is a periodontal disease
Child terms with annotated genes: gingival overgrowth (29); gingivitis (52); Giant Cell Granuloma (7)
